Disease: Female Genital Neoplasms
Species: Homo sapiens
Database: Rat Genome Database disease ontology annotations
Description: Tumor or cancer of the female reproductive tract (GENITALIA, FEMALE).
Identifier: DOID:9007399
Synonyms: Female genital neoplasm; Female reproductive system neoplasm; Gynecologic neoplasm; Gynecologic neoplasms
Parent terms: is a female reproductive system disease; is a Urogenital Neoplasms
Child terms with annotated genes: female reproductive organ benign neoplasm (37); female reproductive organ cancer (14283); Fallopian Tube Neoplasms (4); Ovarian Neoplasms (12047); Uterine Neoplasms (11406); Vulvar Neoplasms (17); Vaginal Neoplasms (2)
Further genes annotated only to more specific terms: 14336
Evidence codes: EXP inferred from experiment

Genes annotated directly (1):
- HP (haptoglobin): EXP from CTD PMID:16597321
